Shipyard eye
Homo sapiens, Enrichr library Jensen DISEASES

Set type: genes associated with a disease
Resource: http://diseases.jensenlab.org/

Genes (14):
- OSGEP (O-sialoglycoprotein endopeptidase)
- TRIM13 (tripartite motif containing 13)
- PDYN (prodynorphin)
- TAC4 (tachykinin precursor 4)
- PSENEN (presenilin enhancer, gamma-secretase subunit)
- TP53RK (TP53 regulating kinase)
- CHKB (choline kinase beta)
- REG1A (regenerating family member 1 alpha)
- YRDC (yrdC N6-threonylcarbamoyltransferase domain containing)
- SNORD50A (small nucleolar RNA, C/D box 50A)
- JAG2 (jagged canonical Notch ligand 2)
- ABCA7 (ATP binding cassette subfamily A member 7)
- TARBP2 (TARBP2 subunit of RISC loading complex)
- LAGE3 (L antigen family member 3)
